Organism: Aspergillus nidulans FGSC A4
Source: Gene Ontology annotations
Aspect: cellular component
Evidence codes: IBA biological aspect of ancestor

Genes annotated directly (1):
- ANIA_01280 (putative VPS9 domain protein): is active in, IBA

GO term: tubular endosome
A network of fine tubules in the vicinity of the Golgi complex and around the centriole.
Identifier: GO:0097422
Parent terms: is a cellular anatomical structure; part of endosome
